GO term: GTP binding
Species: Xenopus laevis
Database: Gene Ontology annotations
Description: Binding to GTP, guanosine triphosphate.
Identifier: GO:0005525
Parent terms: is a guanyl ribonucleotide binding; is a purine ribonucleoside triphosphate binding; is a anion binding
Aspect: molecular function
Evidence codes: IEA electronic annotation; IMP mutant phenotype; ISS sequence or structural similarity

Genes annotated directly (2):
- rab7a.L (RAB7A, member RAS oncogene family L homeolog): enables, IMP PMID:24403139; IEA
- rabl3.S (RAB, member of RAS oncogene family-like 3 S homeolog): enables, ISS

Genes annotated directly: enables, IEA (434):
42sp50.L, adss1.L, adss1.S, adss2.L, agap1.L, agap1.S, agap2.L, agap2.S, arf1.L, arf1.S, arf11l.L, arf3.L, arf3.S, arf4.L, arf5.L, arf5.S, arf6.2.L, arf6.L, arf6.S, arfrp1.L, arfrp1.S, arhgap35.L, arhgap35.S, arhgap5.L, arl1.L,
arl1.S, arl10.L, arl10.S, arl10b.L, arl11.L, arl11.S, arl11l.2.L, arl11l.L, arl11l.S, arl13a.L, arl13b.L, arl14.L, arl14.S, arl15.L, arl15.S, arl16.L, arl2.L, arl3.L, arl4a.L, arl4a.S, arl4c.L, arl4c.S, arl5a.S, arl5b.L, arl5b.S,
arl5c.L, arl5c.S, arl6.L, arl8b.L, arl8b.S, arl9.L, atl1.L, atl1.S, atl2.L, atl2.S, atl3.L, bms1.L, cdc42.L, cdc42.S, cplane2.L, cracr2a.S, diras1.S, diras2.L, diras2.S, diras3.L, diras3.S, dnajc27.L, dnajc27.S, dnm1.S, dnm1l.L,
dnm1l.S, dnm2.L, dnm2.S, drg1.L, drg2.S, eef1a1.L, eef1a1.S, eef1a1o.L, eef1a1o.S, eef1a2.L, eef1a2.S, eef2.2.L, eef2.L, eef2.S, eefsec.S, efl1.L, eftud2.L, eftud2.S, ehd1.L, ehd1.S, ehd2.L, ehd2.S, ehd3.L, ehd3.S, ehd4.L,
ehd4.S, eif2s3.L, eif2s3.S, eif5b.L, eral1.L, gbp1.L, gbp4.S, gbp7.S, gem.L, gem.S, gfm1.L, gfm2.L, gmppb.L, gmppb.S, gna11.L, gna11.S, gna14.S, gnai1.L, gnai2.L, gnai2.S, gnai3.S, gnal.L, gnal.S, gnao1.L, gnao1.S,
gnaq.L, gnas.L, gnas.S, gnat1.L, gnat1.S, gnat2.S, gnaz.L, gnaz.S, gnl1.L, gnl1.S, gnl2.L, gnl3l.S, gspt1.L, gspt1.S, gtpbp1.L, gtpbp10.S, gtpbp2.S, gtpbp3.S, gtpbp4.L, gtpbp6.S, gtpbp8.L, guf1.L, hbs1l.L, hras.L, ift27.L,
irgq.L, kras.L, kras.S, krasl.L, krasl.S, lrrk2.L, mfn1.L, mfn1.S, mfn2.L, mfn2.S, MGC75872.S, mras.L, mras.S, mtg1.L, mtg2.L, mx1.L, nkiras1.S, nkiras2.L, noa1.L, nras.L, ola1.L, ola1.S, opa1.L, opa1.S, pck1.L,
pck1.S, pck2.L, pck2.S, rab10.L, rab10l.L, rab11a.L, rab11a.S, rab11b.2.L, rab11b.2.S, rab11b.L, rab11b.S, rab12.L, rab12.S, rab13.L, rab14.S, rab15.L, rab15.S, rab18.S, rab19.L, rab1a.S, rab20.L, rab20.S, rab21.L, rab21.S, rab22a.L,
rab22a.S, rab23.S, rab24.L, rab24.S, rab25.L, rab25.S, rab26.L, rab26.S, rab27a.L, rab27a.S, rab27b.L, rab27b.S, rab29.S, rab2a.L, rab2a.S, rab2b.L, rab2b.S, rab30.L, rab30.S, rab31.S, rab32.L, rab32.S, rab33a.L, rab33b.L, rab33b.S,
rab34.L, rab34.S, rab35l.L, rab35l.S, rab36.L, rab37.L, rab38.L, rab38.S, rab39a.L, rab39b.L, rab39b.S, rab3a.L, rab3a.S, rab3b.L, rab3b.S, rab3c.L, rab3c.S, rab3d.L, rab3d.S, rab40b.L, rab40c.L, rab40c.S, rab43.S, rab44.L, rab4b.L,
rab4b.S, rab5a.L, rab5a.S, rab5b.L, rab5b.S, rab5c.L, rab5d.S, rab6a.S, rab6b.L, rab6b.S, rab7a.S, rab7b.L, rab7b.S, rab8a.L, rab8b.L, rab8b.S, rab9a.L, rab9a.S, rab9b.L, rab9b.S, rabl2b.L, rabl2b.S, rabl6.S, rac1.L, rac2.L,
rac2.S, rac3.S, rala.L, ralb.L, ralb.S, ran.S, rap1a.L, rap1a.S, rap1b.L, rap1b.S, rap2a.L, rap2a.S, rap2b.L, rap2b.S, rap2c.L, rap2c.S, ras-dva1.L, ras-dva1.S, ras-dva2.L, rasd1.L, rasd1.S, rasd2.L, rasd2.S, rasef.L, rasef.S,
rasef2.S, rasl10a.L, rasl10b.L, rasl10b.S, rasl11a.L, rasl11a.S, rasl11b.L, rasl11b.S, rem1.L, rerg.L, rergl.L, rergl2.L, rheb.L, rheb.S, rhebl1.L, rhebl1.S, rhoa.2.S, rhoa.L, rhoa.S, rhob.L, rhob.S, rhobtb1.L, rhobtb1.S, rhobtb2.L, rhobtb2.S,
rhoc.L, rhoc.S, rhof.L, rhof.S, rhog.L, rhog.S, rhog2.L, rhog2.S, rhoh.L, rhoh.S, rhoj.L, rhoj.S, rhoq.L, rhoq.S, rhot1.L, rhot2.S, rhou.L, rhou.S, rhov.L, rit1.L, rnd1.L, rnd1.S, rnd3.L, rnd3.S, rnf112.1.S,
rnf112.4.L, rnf112.L, rngtt.S, rp2.L, rrad.L, rrad.S, rraga.L, rraga.S, rragc.S, rragd.L, rragd.S, rras2.S, sar1a.L, sar1a.S, sar1b.L, septin10.L, septin10.S, septin11.L, septin11.S, septin12.L, septin12.S, septin2.L, septin2.S, septin3.L, septin5.L,
septin5.S, septin6.L, septin6.S, septin7.L, septin8.L, septin8.S, septin9.L, septin9.S, srl.L, srl.S, srp54.L, srp54.S, srpra.L, srprb.L, srprb.S, suclg2.L, thg1l.L, trim23.L, trim23.S, tuba1a.L, tuba1a.S, tuba1al.L, tuba1b.L, tuba1b.S, tuba1c.S,
tuba1cl.2.L, tuba1cl.2.S, tuba1cl.3.L, tuba1l.S, tuba4a.L, tuba4a.S, tuba5.L, tuba5.S, tuba8.L, tuba8.S, tubal3.2.L, tubal3.L, tubal3.S, tubb.L, tubb.S, tubb2b.L, tubb2b.S, tubb3.L, tubb3.S, tubb4a.L, tubb4a.S, tubb4b.L, tubb4b.S, tubb6.L, tubb6.S,
tubd1.L, tube1.L, tubg1.L, tubg1.S, tubz1.L, XB22063824.L, XB5824245.L, XB5824245.S, XB5873314.L

Genes annotated directly: enables, IEA; ISS (6):
- gtpbp1.S (GTP binding protein 1 S homeolog)
- arl3.S (ARF like GTPase 3 S homeolog)
- arf6.2.S (ADP ribosylation factor 6 S homeolog)
- ran.L (RAN, member RAS oncogene family L homeolog)
- gnl3.L (guanine nucleotide binding protein-like 3 (nucleolar) L homeolog)
- gnai1.S (guanine nucleotide binding protein (G protein), alpha inhibiting activity polypeptide 1 S homeolog)
